Organism: Homo sapiens
Source: Enrichr library ENCODE Histone Modifications 2015
Set type: genes marked by a histone modification in a cell type, from ChIP-seq
Resource: http://genome.ucsc.edu/ENCODE/downloads.html

Genes (1998):
AASDH, ABCA3, ABCA5, ABCA7, ABCG4, ABHD14A, ABHD14A-ACY1, ABHD14B, ABHD18, ABHD4, ABT1, ABTB1, ACAD8, ACAP1, ACBD4, ACE, ACKR3, ACO2, ACOT8, ACOX3, ACP2, ACSL1, ACSM3, ACTG1, ACTR1A,
ACTRT3, ACY3, ACYP2, ADAM15, ADAMTS2, ADAMTS6, ADAT3, ADSS1, AFMID, AGBL2, AGBL5, AGRN, AHI1, AHI1-DT, AHSA1, AIG1, AK8, AK9, AKAP5, AKAP7, AKR7A2, AKTIP, ALDH5A1, ALDOA, ALG11,
ALG12, ALG14, ALKBH4, ALKBH6, AMDHD1, AMIGO1, AMOTL2, AMZ2, AMZ2P1, ANAPC16, ANKDD1A, ANKIB1, ANKRD16, ANKRD26, ANKRD31, ANKRD35, ANKRD36, ANKRD36B, ANKRD37, ANKRD6, ANKS1A, ANKS3, ANO10, ANXA2P2, ANXA7,
AP3S1, AP4E1, AP5B1, AP5M1, APBA3, APBB1, APCDD1, APH1B, APIP, APLP1, APOBEC3G, APOBEC3H, APOOL, ARFIP2, ARHGAP1, ARHGAP10, ARHGAP12, ARHGAP22, ARHGAP42, ARHGAP45, ARHGDIA, ARID3A, ARL2BP, ARMC2, ARMC6,
ARMC9, ARMCX6, ARMH4, ARRDC1-AS1, ARSG, ARVCF, ASAP3, ASB13, ASF1B, ASIC4, ASPH, ASPHD2, ASPNAT, ASPSCR1, ATAD3A, ATG12, ATG13, ATG4B, ATP5MC1, ATP5ME, ATP5MK, ATP5PF, ATP6V0A1, ATP6V0B, ATP6V0D1,
ATP6V1E1, ATP8B3, ATRIP, ATRNL1, ATXN7L1, AUNIP, AVEN, AVPI1, AXDND1, AZIN2, B3GALT6, B9D1, B9D2, BACE1, BAG1, BAIAP2, BATF, BBOF1, BBS12, BBS4, BBS5, BCAS2, BCAS3, BCAS4, BCCIP,
BCL2A1, BCL9, BCO1, BCRP2, BCS1L, BICDL1, BICDL3P, BIK, BIN1, BLOC1S3, BLTP2, BLVRA, BLVRB, BMF, BMI1, BMP8A, BMS1P4, BPHL, BRCA1, BRD1, BRD9, BRF1, BRF2, BSN, BSN-DT,
BST1, BST2, BTBD6, C11orf24, C11ORF48, C11orf68, C11orf91, C16orf46, C17orf75, C18ORF21, C18orf54, C19orf44, C19orf47, C19orf73, C1orf220, C1orf35, C1orf53, C1orf56, C1QL4, C1R, C2CD3, C2CD4C, C2orf42, C3AR1, C4orf36,
C5orf22, C9orf78, CA11, CA13, CA6, CACFD1, CACNA1C, CACNA2D2, CADM4, CALCRL, CAMKK1, CAMKMT, CAMKV, CAMTA2, CAPN15, CAPN5, CAPRIN2, CAPS2, CARMIL1, CARMIL3, CASKIN2, CASP8AP2, CAST, CATSPERE, CBY1,
CCDC116, CCDC121, CCDC122, CCDC13, CCDC134, CCDC136, CCDC137, CCDC141, CCDC144BP, CCDC146, CCDC149, CCDC163, CCDC167, CCDC171, CCDC180, CCDC181, CCDC24, CCDC28A, CCDC39, CCDC57, CCDC74A, CCDC82, CCDC83, CCNO, CCNQ,
CCR1, CCT6A2P, CCZ1, CD151, CD1B, CD2BP2, CD3G, CD68, CD69, CD72, CD79B, CD8A, CDC20B, CDC42BPG, CDC42EP3, CDH15, CDH17, CDH24, CDK11A, CDK11B, CDK5R1, CDKL5, CDR2L, CECR3, CELF5,
CELSR2, CENATAC, CENPBD1P, CENPL, CEP19, CEP250, CEP63, CEP89, CEP97, CERT1, CFAP119, CFAP206, CFAP251, CFAP263, CFAP36, CFAP410, CFAP53, CFAP58, CFAP68, CFAP73, CFAP92, CFDP1, CGN, CH25H, CHAC1,
CHCHD10, CHCHD7, CHEK2, CHERP, CHFR, CHMP1A, CHMP5, CHRNA6, CHRNB1, CHST7, CHTF8, CIAO1, CIAO3, CIAPIN1, CIMIP2C, CIMIP6, CINP, CISD3, CKAP4, CKS1B, CLASP1, CLCN3, CLCN6, CLEC12A, CLEC4A,
CLMN, CLP1, CLTCL1, CMAHP, CMTM4, CNOT12, COA4, COBLL1, COG1, COG8, COL5A1, COMMD10, COPE, COPG1, COPS8, COQ5, COQ8A, COQ9, COXFA4L2, CPA6, CPEB4, CPED1, CPLANE2, CPLX3, CPSF3,
CPSF4, CPVL, CPXCR1, CREG1, CREG2, CRELD2, CRIP2, CRISPLD2, CRLF2, CRNDE, CROCC, CRTC1, CRYL1, CRYZ, CRYZL1, CST7, CSTF2, CTDSPL, CTLA4, CTNNBIP1, CTNS, CTSG, CTSH, CTSS, CTTNBP2NL,
CUTC, CWC22, CWC27, CXCL1, CXCR3, CXCR6, CYB561A3, CYB561D2, CYB5A, CYB5B, CYB5D1, CYB5R1, CYP4V2, CYTOR, DAB2, DACT3, DAPK2, DAPL1, DARS2, DBI, DCAF13, DCTN5, DCTN6, DDB1, DDO,
DDX11L2, DDX12P, DDX19A, DDX27, DDX49, DDX51, DDX59, DELE1, DENND1C, DENND3, DENND5B, DENND6B, DEPDC5, DERL2, DERL3, DESI1, DET1, DGCR6, DHDH, DHRS12, DHRS4, DHRS4L1, DHRS4L2, DHRS7B, DHX38,
DHX57, DHX58, DIS3, DISC1, DISP2, DLAT, DLEC1, DLL1, DLX2, DMAP1, DNAAF11, DNAAF8, DNAH14, DNAJB14, DNAJB2, DNAJB5, DNAJC18, DNAJC28, DNAJC30, DNASE1L1, DNLZ, DNM1P46, DOC2A, DOCK8, DOCK8-AS1,
DOCK9, DOK2, DOLPP1, DPAGT1, DPEP2, DPH6, DPY19L3, DPY30, DPYSL2, DRC2, DRC4, DRC7, DRC9, DROSHA, DTX2, DTX3, DTX3L, DTX4, DUS2, DUSP16, DUSP9, DYNC2H1, DYNLRB1, DYNLT2, DYNLT2B,
DYNLT3, ECH1, EDEM2, EDF1, EEF1DP3, EFHD1, EFNA5, EFR3B, EHD3, EHMT1, EIF2B1, EIF2B4, EIF3I, EIF4E2, EIF5B, ELL3, ELMOD3, ELP2, ELP4, EMD, EME2, EMID1, EML1, EMSY, ENTPD5,
EPHX1, ERAL1, ERBB2, ERBB3, ERCC6, ERICH6, ERMAP, ERMARD, ESF1, ESRRA, ESYT1, ETFB, EXOC5, EXOSC5, EXPH5, F5, FAAP100, FAHD2B, FAIM2, FAM124A, FAM131B, FAM151B, FAM156A, FAM161A, FAM161B,
FAM162A, FAM167A, FAM216A, FAM222A, FAM229B, FAM234A, FAM27C, FAM50A, FAM53A, FAM81A, FAM86C1P, FAM86C2P, FAM86DP, FAM86EP, FAM86HP, FAN1, FARS2, FASN, FBF1, FBH1, FBXL12, FBXL18, FBXL19, FBXL20, FBXL6,
FBXL8, FBXO22, FBXO32, FBXW9, FCHO2, FCSK, FDXACB1, FDXR, FEV, FGD3, FGF18, FGFR1OP2, FHIP2B, FHIT, FHL1, FIG4, FIS1, FKBP15, FLAD1, FLCN, FLJ21408, FLJ22184, FLJ30679, FLJ90757, FLOT2,
FLRT3, FLT1, FLT3, FLT4, FLYWCH2, FMC1, FMO4, FMO5, FN1, FOSL2, FOXD2, FOXJ1, FOXO1, FPGT, FPGT-TNNI3K, FREM3, FRRS1, FRS3, FRY, FSCN1, FSD1, FTL, FTSJ3, FUCA1, FUZ,
FZD2, FZD3, FZD5, G6PD, GAB1, GABPB2, GADD45G, GADL1, GALE, GALNT10, GAS2L1, GATC, GATD1, GBGT1, GBP1P1, GBP2, GCC1, GCDH, GDPD5, GEM, GEMIN8, GET4, GFOD2, GFRA3, GGN,
GIPC1, GJC3, GLIPR1L1, GLIPR2, GLMN, GLT8D1, GMEB1, GMEB2, GMPPA, GNG3, GNL3, GNPTG, GOLGA2, GOLGA7B, GOLGB1, GON7, GPA33, GPAM, GPATCH11, GPC3, GPC4, GPD1, GPR107, GPR162, GPR171,
GPX1, GRPEL1, GRWD1, GSK3A, GSS, GSTCD, GSTM2, GSTZ1, GTF2E1, GTF2F1, GTF2H1, GTF2H2C, GTF2H2C_2, GTF2H3, GUCY2EP, GUSBP1, GUSBP4, GYG1, GYS1, H2AC8, H2BC18, H2BC8, H3C3, H4C1, H4C3,
HABP4, HACD1, HAGHL, HAPLN3, HAR1B, HARBI1, HARS1, HAS3, HAUS8, HAX1, HBEGF, HBP1, HCCS, HCG25, HDAC5, HDAC6, HDGFL2, HDLBP, HEATR5B, HEATR6, HEBP2, HELQ, HERC2P2, HERC3, HERC5,
HES4, HES6, HFM1, HHEX, HID1, HIGD2B, HINFP, HIP1, HLA-H, HMG20B, HMGB3P1, HMMR, HNRNPA1L2, HNRNPH2, HPS5, HR, HRAS, HRH3, HSD11B1, HSD17B10, HSDL2, HSPA6, HSPBAP1, HTR2A, HTR7,
HTRA2, HYAL3, HYKK, IBA57, ICA1L, ICAM1, ICAM3, ICAM4, ICOSLG, ID1, ID2, IDH3G, IDUA, IFI27L2, IFI30, IFI35, IFIT1, IFITM2, IFRD1, IFT22, IFT27, IFT52, IFT56, IFT70A, IGFBP6,
IGHMBP2, IGLL1, IGSF8, IGSF9, IKBIP, IKZF3, IL12RB1, IL15, IL2RB, IL6, IL6R, IL9R, ILK, INAFM1, ING5, INPP5K, INPPL1, INSR, INTS12, INTS13, INTS4P1, IPMK, IQGAP2, IRAK1BP1, ISM1,
ISY1, ISY1-RAB43, ITGA3, ITGA6, ITGB1BP1, ITGB3, ITPKA, JAK3, JAKMIP2, JCHAIN, JMJD1C, JOSD2, JRKL, KAT6B, KAT8, KATNAL2, KCNA2, KCNAB2, KCNH3, KCNH6, KCNJ10, KCNK6, KCTD13, KCTD5, KDM5B,
KIAA0319, KIAA0319L, KIAA0513, KIAA0753, KIAA1143, KIAA1328, KIF14, KIF15, KIF17, KIF24, KIF6, KIRREL2, KLC4, KLHDC8B, KLHDC9, KLHL22, KLHL26, KLHL29, KLHL32, KMO, KMT2E-AS1, KPTN, KRIT1, KRT10-AS1, KRTAP12-3,
KRTAP16-1, LAIR2, LANCL1, LAX1, LDAH, LGALS8-AS1, LGALSL, LHFPL1, LHFPL5, LIAT1, LIN52, LIN7B, LINC00173, LINC00339, LINC00426, LINC00471, LINC00574, LINC00652, LINC00685, LINC01138, LINC01530, LINC02913, LIPT1, LMAN2L, LMF2,
LMTK3, LOC100128252, LOC100128398, LOC100128640, LOC100128822, LOC100129196, LOC100129250, LOC100129387, LOC100130522, LOC100130557, LOC100130950, LOC100130987, LOC100130992, LOC100131193, LOC100131655, LOC100132352, LOC100132356, LOC100132774, LOC100133612, LOC100190938, LOC100233209, LOC100240735, LOC100271722, LOC100272228, LOC100287042,
LOC100287482, LOC100287559, LOC100302650, LOC100306951, LOC100499227, LOC100499484, LOC100505666, LOC100505681, LOC100505687, LOC100505894, LOC100506083, LOC100506233, LOC100506385, LOC100506388, LOC100506469, LOC100506474, LOC100507462, LOC100507466, LOC100507557, LOC100507567, LOC100507589, LOC100652791, LOC202181, LOC219347, LOC254128,
LOC283683, LOC284023, LOC284385, LOC284801, LOC285965, LOC339290, LOC344967, LOC387723, LOC387895, LOC388906, LOC389634, LOC389705, LOC391322, LOC400657, LOC400752, LOC401397, LOC402160, LOC441242, LOC554206, LOC641298, LOC642361, LOC642852, LOC643037, LOC643650, LOC643770,
LOC644248, LOC645166, LOC645513, LOC645676, LOC646851, LOC648691, LOC648809, LOC654433, LOC727710, LOC728024, LOC728084, LOC728392, LOC728554, LOC729156, LOC729177, LOC729178, LOC729234, LOC729852, LOC730668, LRFN3, LRFN4, LRP1, LRP10, LRRC3, LRRC34,
LRRC70, LRRC73, LRRIQ3, LRRN1, LRWD1, LTBP1, LTBP3, LURAP1, LY86, LYRM2, LYRM9, LYSET, LYSMD1, LYST, LZTR1, MACROD1, MAF, MAFA, MAGEH1, MAK, MAN1B1, MAN2C1, MAP3K10, MAP3K11, MAP4K2,
MAPK10, MAPK11, MAPK8IP1, MAPKAPK5, MAPRE3, MARCHF4, MARK4, MAU2, MBLAC1, MBLAC2, MBTD1, MC4R, MC5R, MCEE, MCF2L, MCF2L2, MCM8, MCRIP1, MEAK7, MED11, MED12L, MED25, MED26, MED31, MED8,
MEGF6, METAP1D, METTL1, METTL27, METTL8, MGC16703, MICAL2, MICAL3, MIF4GD, MIR1184-1, MIR1184-2, MIR1184-3, MIR1470, MIR18A, MIR19A, MIR19B1, MIR20A, MIR210, MIR3178, MIR3180-4, MIR3648-1, MIR365A, MIR3687, MIR4278, MIR4470,
MIR4479, MIR4482, MIR4505, MIR4651, MIR648, MIR759, MIR760, MIRLET7I, MITD1, MKKS, MKNK1, MLL4, MLYCD, MMAA, MMAB, MMACHC, MMP11, MMP28, MNS1, MNT, MOAP1, MOB3B, MOK, MORC2, MORN2,
MPC1, MPHOSPH10, MPND, MPV17, MPV17L2, MPZL3, MRM2, MRNIP, MRPL2, MRPL20, MRPL21, MRPL22, MRPL30, MRPL4, MRPL41, MRPL50, MRPL9, MRPS12, MRPS18C, MRPS23, MRPS34, MRPS7, MS4A7, MSANTD3, MSH3,
MTA3, MTG2, MTHFR, MTHFSD, MTIF2, MTOR, MTRF1, MTRR, MTURN, MUTYH, MVB12A, MVK, MX1, MXRA7, MYBBP1A, MYCBP, MYCL, MYH7B, MYO9B, MYOF, MYORG, MZT2A, N4BP2, N4BP2L1, NAA38,
NAA60, NAA80, NAGA, NAGPA, NAPRT, NAT10, NAT14, NAT9, NATD1, NBPF15, NCOR1, NDUFA1, NDUFA11, NDUFA3, NDUFA7, NDUFAF1, NDUFAF5, NDUFAF8, NDUFB11, NDUFB5, NDUFS8, NECAB3, NECTIN1, NECTIN2, NEDD4L,
NEIL2, NEK10, NEK5, NEK9, NELFB, NEO1, NEURL1B, NEURL2, NEURL3, NEURL4, NFKBIB, NFKBIZ, NGFR, NHEJ1, NIBAN3, NICN1, NIF3L1, NIP7, NIPSNAP1, NKD1, NLRC3, NLRP3, NME6, NMNAT1, NMT1,
NMT2, NOC2L, NOC4L, NOG, NOL4L, NOMO1, NOMO3, NOP2, NOP53, NOS1AP, NPAT, NPEPPS, NPHP1, NPL, NPPC, NQO1, NQO2, NR2F6, NR3C2, NSL1, NTHL1, NTN1, NTN4, NTNG2, NUB1,
NUBP1, NUBP2, NUDCD2, NUDT1, NUDT16L1, NUDT17, NUDT2, NUDT5, NUDT7, NUP88, NXF3, OAF, OASL, OBSL1, OGN, OLFML2B, OLIG3, ONECUT1, OPA3, OPLAH, OR1F2P, OR4K15, OR9G1, OR9G9, ORC4,
OSCP1, OSGIN1, OSTM1, OTULINL, P2RY10, P4HB, PABIR3, PABPC4, PACSIN1, PAF1, PAK1IP1, PALB2, PARK7, PARP2, PBRM1, PC, PCBD2, PCBP1, PCBP4, PCDHB14, PCDHB9, PCDHGA9, PCDHGB2, PCED1A, PCED1B,
PCIF1, PCOTH, PCSK4, PCSK7, PCYOX1, PCYOX1L, PDCD11, PDE3B, PDE4DIP, PDP2, PDPK1, PDXDC2P, PDZD9, PECR, PEMT, PER2, PET100, PEX10, PEX11G, PEX13, PEX26, PEX3, PEX39, PEX7, PFN2,
PGAP3, PGGHG, PGLS, PGM2L1, PGPEP1, PHB1, PHF21B, PHF7, PHOSPHO1, PHOSPHO2, PHOSPHO2-KLHL23, PHPT1, PI16, PIAS3, PIBF1, PIF1, PIGX, PIGY, PIGZ, PIK3R2, PILRB, PIMREG, PLA2G4C, PLCB4, PLCD3,
PLD2, PLD3, PLEKHA3, PLEKHH1, PLEKHM1P1, PLOD1, PLXNA2, PLXNB3, PMM1, PMS2P1, PMVK, PNMA2, PNPO, PODXL, POFUT2, POLDIP2, POLK, POLR1C, POLR1G, POLR2H, POLR2J3, POLR2J4, POLR2L, POLR3G, POLRMT,
POMT1, POMT2, POP4, POP5, POR, PORCN, POU3F2, PPFIA3, PPFIBP1, PPM1H, PPME1, PPOX, PPP1R13L, PPP1R16B, PPP2R5B, PRAME, PRDM1, PRDM10-DT, PRDM11, PRDM2, PRDX5, PRDX6, PREPL, PREX1, PRF1,
PRKACA, PRKAR2B, PRMT2IP, PRMT9, PROCR, PRORP, PROSER2, PRPF31, PRR19, PRR5-ARHGAP8, PRR7, PRRG4, PRRT3, PRTFDC1, PRTG, PRXL2B, PSMC4, PSMC5, PSME3IP1, PTCH2, PTGES, PTMS, PTPN12, PTPRF, PTPRU,
PTRH1, PYGL, PYGO2, QARS, QNG1, QPCTL, QSOX1, R3HDM4, RAB27A, RAB30, RAB35, RAB40B, RAB4B, RAB4B-EGLN2, RAB6D, RAB9B, RABEP2, RABEPK, RABGEF1, RABGGTA, RABL2A, RAC3, RAET1G, RAET1K, RAG2,
RALGPS1, RAMAC, RAMP2, RAPGEF1, RAPGEF3, RASA4CP, RASL10B, RBFOX2, RBIS, RBM10, RBM42, RBM8A, RCAN1, RCOR2, REEP2, RELCH, RETREG1, RETSAT, RFX1, RFX3, RFXANK, RGPD5, RGPD8, RGS2, RHOA,
RHOV, RIGI, RIIAD1, RIMKLA, RNASEH1, RNASEH1-DT, RNASEH2A, RNF103-CHMP3, RNF144B, RNF181, RNF182, RNF20, RNF43, RNU11, RO60, ROGDI, ROPN1L, RPA1, RPAIN, RPAP2, RPF2, RPL23AP7, RPL28, RPL4, RPP40,
RPPH1, RPRD1B, RPRML, RPS23, RPS25, RPS27A, RPS28, RPS5, RPS6KA2, RPS6KB1, RPUSD4, RRP8, RSL1D1, RSPH1, RSPH14, RSPH3, RSPH4A, RTL6, RTN1, RTN2, RTN4R, RUFY4, RUNDC3A, RUNX3, RUSC1-AS1,
RWDD2B, RWDD3, RWDD4, SAMD1, SANBR, SAP30, SAP30BP, SARS2, SASS6, SBDSP1, SCAMP1, SCAMP4, SCG2, SCN2B, SCN4B, SCN5A, SCN8A, SCNM1, SCPEP1, SCYL2, SDF4, SDHAF2, SDHC, SDSL, SEC16A,
SEC23IP, SEC61B, SELENOM, SEMA3A, SEMA4F, SEMA6C, SENP2, SEPTIN3, SEPTIN7P2, SEPTIN7P9, SEPTIN9, SERF2, SERGEF, SERPINE1, SERTAD2, SETBP1, SETD3, SF3B2, SFR1, SFXN4, SH2D2A, SH2D3A, SH3BGR, SH3PXD2A, SHC1,
SHKBP1, SHPK, SIMC1, SIRAL1, SIRPB1, SIRPG, SIRT2, SIRT5, SIX5, SLA2, SLC12A2, SLC12A5, SLC12A9, SLC16A1, SLC16A13, SLC16A2, SLC16A3, SLC16A5, SLC16A6, SLC17A5, SLC18B1, SLC22A23, SLC22A4, SLC25A14, SLC25A16,
SLC25A23, SLC25A35, SLC25A39, SLC25A5-AS1, SLC25A53, SLC29A1, SLC2A12, SLC2A4, SLC30A7, SLC35A3, SLC35A4, SLC35B1, SLC35D4, SLC35E2A, SLC35E2B, SLC35E4, SLC37A4, SLC38A10, SLC38A12, SLC38A9, SLC4A1AP, SLC52A2, SLC66A1, SLC71A2, SLC75A1,
SLC8A2, SLC9A3-OT1, SLC9B1, SLC9D1, SLIT1, SMAGP, SMARCD3, SMCO4, SMIM26, SMIM5, SMIM7, SMIM8, SMPD1, SMPD3, SMYD5, SNAI1, SNAI3, SNAP29, SNAP47, SNORA16A, SNORA50C, SNORA51, SNORA6, SNORA64, SNORA9,
SNORD101, SNORD104, SNORD26, SNORD27, SNORD35B, SNORD50A, SNORD54, SNORD74, SNPH, SNRNP40, SNRPD2, SNTA1, SNU13, SNX17, SNX29, SNX32, SOCS3, SP2, SPAG16, SPAG5, SPAG5-AS1, SPAG7, SPATA20, SPATA2L, SPATA32,
SPATA33, SPATA4, SPCS1, SPECC1, SPEF1, SPEF2, SPEN, SPEN-AS1, SPINK2, SPMIP4, SPP1, SPRING1, SPRY3, SPRYD7, SQOR, SRCAP, SRCIN1, SREK1IP1, SRGAP3, SRGN, SRM, SRP14, SRRM3, SS18L1, SSBP3,
SSH1, SSR4, ST20, ST3GAL3, ST6GALNAC4, ST6GALNAC6, STAP1, STAR, STARD10, STARD13, STAT2, STAT6, STIP1, STK11IP, STK32B, STK40, STMN3, STON1, STOX1, STRA13, STRADB, STX3, STX4, STX8, STYK1,
SUGP2, SUMF2, SUN2, SUPT7L, SUSD4, SUZ12P1, SWI5, SYN1, SYNGR1, SYNJ2BP, SYNJ2BP-COX16, SYP, SYTL3, SYVN1, SZT2, TADA3, TAF10, TAF13, TAF2, TAF6L, TAMALIN, TAPBPL, TATDN3, TAX1BP3, TBC1D16,
TBC1D2, TBC1D4, TBCB, TBCC, TBCK, TBX21, TCEAL3, TCF25, TCF7, TCP11L2, TCTN1, TDP1, TDRKH, TEC, TECPR2, TEFM, TEP1, TEPSIN, TESK2, TESMIN, TEX19, TEX9, TFB1M, TFIP11, TFPT,
TGFB3, TGIF2-RAB5IF, TGS1, THEMIS, THG1L, THOC3, THOC5, THYN1, TIGD1, TIGD3, TIMM10B, TIMM23, TIMM29, TK1, TKFC, TLCD3A, TLE2, TLR10, TLR5, TLR6, TM2D2, TMED1, TMEM117, TMEM120B, TMEM127,
TMEM128, TMEM138, TMEM143, TMEM145, TMEM147, TMEM150A, TMEM161B, TMEM169, TMEM17, TMEM205, TMEM214, TMEM219, TMEM221, TMEM229B, TMEM231, TMEM234, TMEM250, TMEM266, TMEM267, TMEM272, TMEM43, TMEM50B, TMEM52, TMEM53, TMEM59L,
TMEM68, TMEM87B, TMEM91, TMIGD2, TMT1A, TNFRSF14, TNFRSF1B, TNFSF15, TNS2, TOM1L2, TOMM22, TOP6BL, TP53INP2, TP53TG1, TPD52L2, TPGS2, TPM2, TPST2, TRABD2A, TRADD, TRAF1, TRAF7, TRAK2, TRAM1L1, TRAP1,
TRAPPC11, TRAPPC13, TRAPPC2, TRAPPC2B, TRAPPC4, TREML2, TRIAP1, TRIM14, TRIM15, TRIM2, TRIM37, TRIM38, TRIM45, TRIM71, TRIP13, TRMT2B, TRMT44, TRMT6, TROAP, TRPC1, TRPM4, TSACC, TSEN34, TSPAN33, TSPAN7,
TSPAN9, TSR3, TSTD1, TTC13, TTC8, TTI1, TTLL1, TTLL6, TTPAL, TTYH2, TUBA4B, TUBA8, TUBB2A, TUBB4A, TUBD1, TUBG2, TULP3, TVP23B, TVP23C, TVP23C-CDRT4, TXNDC17, TYK2, TYMSOS, TYW5, UBE2D4,
UBE3B, UBL5, UBLCP1, UBR7, UBXN8, UEVLD, UFD1, ULBP2, UMODL1, UNK, UQCC3, UQCRC1, UQCRC2, URGCP, UROD, USE1, USP2, USP20, USP46, USP51, UTP4, VCF1, VCL, VMA12, VNN2,
VPS11, VPS16, VPS25, VPS33A, VPS35L, VPS37C, VPS4B, VTRNA1-1, WARS1, WASHC2A, WASHC2C, WASHC2EP, WBP2, WDCP, WDR18, WDR59, WDR76, WDR81, WDR90, WDR91, WHAMMP3, WIZ, WNT10A, WWP2, XAB2,
XAF1, XRCC1, XRCC6, YIF1A, YIF1B, YIPF1, YIPF2, YIPF3, YME1L1, YWHAH-AS1, ZBED8L, ZBTB20, ZBTB26, ZBTB49, ZBTB7C, ZC3H12D, ZCCHC17, ZDHHC12, ZDHHC16, ZDHHC6, ZFAND2A, ZFP2, ZFP28, ZFP30, ZFP69B,
ZFP90, ZHX2, ZIK1, ZKSCAN2, ZNF133, ZNF135, ZNF142, ZNF165, ZNF181, ZNF189, ZNF2, ZNF222, ZNF223, ZNF225, ZNF230, ZNF233, ZNF252P, ZNF252P-AS1, ZNF260, ZNF266, ZNF274, ZNF283, ZNF32, ZNF321P, ZNF408,
ZNF420, ZNF43, ZNF432, ZNF436-AS1, ZNF440, ZNF442, ZNF470, ZNF473, ZNF488, ZNF490, ZNF491, ZNF500, ZNF510, ZNF514, ZNF518B, ZNF527, ZNF528, ZNF530, ZNF546, ZNF547, ZNF559-ZNF177, ZNF561, ZNF568, ZNF571, ZNF573,
ZNF575, ZNF576, ZNF577, ZNF579, ZNF584, ZNF585A, ZNF585B, ZNF594, ZNF614, ZNF653, ZNF658, ZNF664-FAM101A, ZNF664, ZNF677, ZNF688, ZNF70, ZNF700, ZNF702P, ZNF703, ZNF721, ZNF76, ZNF763, ZNF77, ZNF781, ZNF783, ZNF784,
ZNF785, ZNF786, ZNF790, ZNF791, ZNF815P, ZNF826P, ZNF829, ZNF837, ZNF843, ZNF846, ZNF850, ZNG1A, ZNG1B, ZRSR2, ZSCAN12P1, ZSCAN20, ZSCAN21, ZSCAN22, ZSCAN23, ZSWIM4, ZSWIM5, ZWILCH

Gene list: H3K4me2 T-cell acute lymphoblastic leukemia hg19
